Relations of Homo sapiens KLRC2 in curated interaction databases, through Pathway Commons

KLRC2 interacts with ABCA3 (BioGRID) [PMID 33961781]; ACAD10 (BioGRID) [PMID 33961781]; ADCY3 (BioGRID) [PMID 33961781]; ALG9 (BioGRID) [PMID 33961781]; ATP12A (BioGRID) [PMID 33961781]; CANX (BioGRID) [PMID 33961781]; CLGN (BioGRID) [PMID 33961781]; CNNM1 (BioGRID) [PMID 33961781]; CXCR4 (BioGRID) [PMID 33961781]; DDX19B (BioGRID) [PMID 33961781]; DIPK1A (BioGRID) [PMID 33961781]; FBP1 (IntAct/BioGRID) [PMID 21988832]; FOXN3 (BioGRID) [PMID 25609649]; FOXO1 (BioGRID) [PMID 25609649]; FOXO3 (BioGRID) [PMID 25609649]; FOXO6 (BioGRID) [PMID 25609649]; FZD2 (BioGRID) [PMID 33961781]; GALNT13 (BioGRID) [PMID 33961781]; GAS6 (BioGRID) [PMID 33961781]; GPR50 (BioGRID) [PMID 33961781]; HLA-E (IntAct/HPRD) [PMID 9486650, 18083576]; HLA-G (IntAct) [PMID 18083576]; KCNJ8 (BioGRID) [PMID 33961781]; KIAA1586 (BioGRID) [PMID 33961781]; KLRC1 (BioGRID) [PMID 33961781].
KLRC2 interacts with KLRD1 (IntAct/BioGRID/HPRD) [PMID 8943374, 9655483, 10320637, 32575403]; LRP12 (BioGRID) [PMID 33961781]; MR1 (BioGRID) [PMID 33961781]; NSUN3 (BioGRID) [PMID 33961781]; PIGB (BioGRID) [PMID 33961781]; PIGG (BioGRID) [PMID 33961781]; PIGM (BioGRID) [PMID 33961781]; PIGU (BioGRID) [PMID 33961781]; PON2 (BioGRID) [PMID 33961781]; PTX3 (BioGRID) [PMID 33961781]; PXYLP1 (BioGRID) [PMID 33961781]; RAD51B (BioGRID) [PMID 33961781]; S1PR5 (BioGRID) [PMID 33961781]; SAPCD2 (BioGRID) [PMID 33961781]; SIDT2 (BioGRID) [PMID 33961781]; SLC35F2 (BioGRID) [PMID 33961781]; SLC47A1 (BioGRID) [PMID 33961781]; SLC7A11 (BioGRID) [PMID 33961781]; SMIM11 (BioGRID) [PMID 33961781]; SYNGR3 (BioGRID) [PMID 33961781]; TMEM39A (BioGRID) [PMID 33961781]; TMEM62 (BioGRID) [PMID 33961781]; TMEM87B (BioGRID) [PMID 33961781]; TUBB8 (BioGRID) [PMID 33961781]; TYROBP (IntAct/HPRD) [PMID 9655483, 20890284].
KLRC2 interacts with UQCRH (BioGRID) [PMID 33961781]; VIRMA (BioGRID) [PMID 29507755].
KLRC2 is in a complex with KLRD1 (IntAct) [PMID 14681455, 18448674].